Organism: Homo sapiens
Source: Gene Ontology annotations
Aspect: biological process
Evidence codes: IBA biological aspect of ancestor; IDA direct assay; IEA electronic annotation; IMP mutant phenotype; ISS sequence or structural similarity; NAS non-traceable author statement; TAS traceable author statement

Genes annotated directly (65):
- BCAR1 (BCAR1 scaffold protein, Cas family member): involved in, NAS PMID:9295052
- BCL10 (BCL10 immune signaling adaptor): involved in, IDA PMID:15125833
- BTN3A1 (butyrophilin subfamily 3 member A1): involved in, IDA PMID:21918970; IBA
- CD247 (CD247 molecule): involved in, IDA PMID:1323144; NAS PMID:29789755; NAS PMID:30976362; IDA PMID:35271814; 2 more
- CD3D (CD3 delta subunit of T-cell receptor complex): involved in, IDA PMID:1323144; NAS PMID:29789755
- CD3E (CD3 epsilon subunit of T-cell receptor complex): involved in, IDA PMID:11368773; IDA PMID:1323144; NAS PMID:29789755; NAS PMID:30976362; 3 more
- CD3G (CD3 gamma subunit of T-cell receptor complex): involved in, IDA PMID:1323144; NAS PMID:29789755; NAS PMID:30976362
- CD4 (CD4 molecule): involved in, IDA PMID:2823150
- CD8A (CD8 subunit alpha): involved in, IDA PMID:17145893; IBA
- CD8B (CD8 subunit beta): involved in, IDA PMID:17145893
- DENND1B (DENN domain containing 1B): involved in, IMP PMID:26774822; IBA; IEA
- EIF2B1 (eukaryotic translation initiation factor 2B subunit alpha): involved in, IDA PMID:8626696
- EIF2B2 (eukaryotic translation initiation factor 2B subunit beta): involved in, IDA PMID:8626696
- EIF2B3 (eukaryotic translation initiation factor 2B subunit gamma): involved in, IDA PMID:8626696
- EIF2B4 (eukaryotic translation initiation factor 2B subunit delta): involved in, IDA PMID:8626696
- EIF2B5 (eukaryotic translation initiation factor 2B subunit epsilon): involved in, IDA PMID:8626696
- FCHO1 (FCH and mu domain containing endocytic adaptor 1): involved in, IMP (occurs in T cell) PMID:32098969
- FYB1 (FYN binding protein 1): involved in, TAS PMID:9207119; IBA
- FYB2 (FYN binding protein 2): involved in, IMP PMID:27335501; IBA
- FYN (FYN proto-oncogene, Src family tyrosine kinase): involved in, IDA PMID:7722293; IBA
- HLA-A (major histocompatibility complex, class I, A): involved in, IDA PMID:10435578
- HLA-DPB1 (major histocompatibility complex, class II, DP beta 1): involved in, IDA PMID:32341563
- HLA-DQB1 (major histocompatibility complex, class II, DQ beta 1): involved in, IDA PMID:32341563
- HLA-DRB1 (major histocompatibility complex, class II, DR beta 1): involved in, IDA PMID:32341563
- HLA-DRB3 (major histocompatibility complex, class II, DR beta 3): involved in, IDA PMID:32341563
- IKBKG (inhibitor of nuclear factor kappa B kinase regulatory subunit gamma): involved in, NAS PMID:15125833
- ITK (IL2 inducible T cell kinase): involved in, ISS; IBA
- KHDRBS1 (KH RNA binding domain containing, signal transduction associated 1): involved in, IDA PMID:9045636
- LAT (linker for activation of T cells): involved in, IDA PMID:11368773; IDA PMID:25907557; IBA
- LCK (LCK proto-oncogene, Src family tyrosine kinase): involved in, IDA PMID:2470098; IDA PMID:38614099; IDA PMID:40592325; IDA PMID:8681956; 2 more
- LCP2 (lymphocyte cytosolic protein 2): involved in, IDA (occurs in immunological synapse) PMID:20551903
- LIME1 (Lck interacting transmembrane adaptor 1): involved in, IEA
- MALT1 (MALT1 paracaspase): involved in, IDA PMID:15125833; IBA; IEA
- MAP3K7 (mitogen-activated protein kinase kinase kinase 7): involved in, NAS PMID:15125833; TAS
- NFKBID (NFKB inhibitor delta): involved in, ISS
- PDE4B (phosphodiesterase 4B): involved in, IMP (occurs in T cell) PMID:17404263
- PDE4D (phosphodiesterase 4D): involved in, IMP (occurs in T cell) PMID:17404263
- PIK3CD (phosphatidylinositol-4,5-bisphosphate 3-kinase catalytic subunit delta): involved in, TAS PMID:20940048
- PLCG2 (phospholipase C gamma 2): involved in, ISS
- PRKD2 (protein kinase D2): involved in, IDA PMID:17077180
- PTPN22 (protein tyrosine phosphatase non-receptor type 22): involved in, TAS; IBA
- PTPRC (protein tyrosine phosphatase receptor type C): involved in, IDA PMID:10358156; TAS PMID:15557316; TAS; IEA
- RBCK1 (RANBP2-type and C3HC4-type zinc finger containing 1): involved in, IDA PMID:20005846
- RIPK2 (receptor interacting serine/threonine kinase 2): involved in, TAS; ISS
- RNF31 (ring finger protein 31): involved in, IDA PMID:20005846
- SIVA1 (SIVA1 apoptosis inducing factor): involved in, IMP (part of activation-induced cell death of T cells) PMID:16491128; IBA
- SKAP1 (src kinase associated phosphoprotein 1): involved in, IMP PMID:11909961; IBA
- SLC39A6 (solute carrier family 39 member 6): involved in, IDA PMID:34394081
- SPPL3 (signal peptide peptidase like 3): involved in, IMP PMID:25384971; ISS; IEA
- STOML2 (stomatin like 2): acts upstream of or within, IMP PMID:18641330
- THEMIS (thymocyte selection associated): involved in, ISS; IBA; IEA
- THY1 (Thy-1 cell surface antigen): involved in, ISS
- TRAC: involved in, IDA PMID:1323144; NAS PMID:29789755
- TRAF6 (TNF receptor associated factor 6): involved in, IMP PMID:15125833; IDA PMID:23514740; TAS
- TRB: involved in, IDA PMID:1323144
- TRBC1: involved in, NAS PMID:29789755
- TRBC2: involved in, NAS PMID:29789755
- TRDC: involved in, NAS PMID:30976362
- TRGC1: involved in, NAS PMID:30976362
- TRGC2: involved in, NAS PMID:30976362
- TXK (TXK tyrosine kinase): involved in, ISS; IBA; IEA
- UBE2N (ubiquitin conjugating enzyme E2 N): involved in, IMP PMID:15125833
- WNK1 (WNK lysine deficient protein kinase 1): involved in, IEA; ISS (occurs in T cell) PMID:27400149
- ZAP70: involved in, IDA PMID:11368773; TAS PMID:20135127; IDA PMID:25907557; IDA PMID:38614099; 3 more
- ZNF683 (zinc finger protein 683): involved in, IDA PMID:26179882

Genes annotated directly: involved in, IBA (26):
- BTK (Bruton tyrosine kinase)
- BTN1A1 (butyrophilin subfamily 1 member A1)
- BTN2A1 (butyrophilin subfamily 2 member A1)
- BTN2A2 (butyrophilin subfamily 2 member A2)
- BTN2A3P (butyrophilin subfamily 2 member A3, pseudogene)
- BTN3A2 (butyrophilin subfamily 3 member A2)
- BTN3A3 (butyrophilin subfamily 3 member A3)
- BTNL10P (butyrophilin like 10, pseudogene)
- BTNL2 (butyrophilin like 2)
- BTNL3 (butyrophilin like 3)
- BTNL8 (butyrophilin like 8)
- BTNL9 (butyrophilin like 9)
- CD276 (CD276 molecule)
- CD28 (CD28 molecule)
- CLEC2A (C-type lectin domain family 2 member A)
- CLEC2B (C-type lectin domain family 2 member B)
- CLEC2D (C-type lectin domain family 2 member D)
- CTLA4 (cytotoxic T-lymphocyte associated protein 4)
- ERMAP (erythroblast membrane associated protein (Scianna blood group))
- HHLA2 (HHLA2 member of B7 family)
- ICOSLG (inducible T cell costimulator ligand)
- MOG (myelin oligodendrocyte glycoprotein)
- PRAM1 (PML-RARA regulated adaptor molecule 1)
- TEC (tec protein tyrosine kinase)
- THEMIS2 (thymocyte selection associated family member 2)
- VTCN1 (V-set domain containing T cell activation inhibitor 1)

Genes annotated directly: involved in, TAS (6):
- CSK (C-terminal Src kinase)
- IKBKB (inhibitor of nuclear factor kappa B kinase subunit beta)
- INPP5D (inositol polyphosphate-5-phosphatase D)
- PIK3CA (phosphatidylinositol-4,5-bisphosphate 3-kinase catalytic subunit alpha)
- PLCG1 (phospholipase C gamma 1)
- PTPRJ (protein tyrosine phosphatase receptor type J)

Genes annotated directly: involved in, ISS; IEA (7):
RFTN1, NFKBIZ, RC3H1, GATA3, RC3H2, TNFRSF21, ZC3H12A

Complexes and other annotated entities (5):
- Alpha-beta T cell receptor complex, TRBC1 variant: involved in, NAS PMID:29789755
- Alpha-beta T cell receptor complex, TRBC2 variant: involved in, NAS PMID:29789755
- CD8alpha-beta complex: involved in, IDA PMID:17145893
- Gamma-delta T cell receptor complex, TRGC1 variant: involved in, NAS PMID:30976362
- Gamma-delta T cell receptor complex, TRGC2 variant: involved in, NAS PMID:30976362

GO term: T cell receptor signaling pathway
The series of molecular signals initiated by the cross-linking of an antigen receptor on a T cell.
Identifier: GO:0050852
Synonyms: T lymphocyte receptor signaling pathway; T lymphocyte receptor signalling pathway; T-cell receptor signaling pathway; T-cell receptor signalling pathway; T-lymphocyte receptor signaling pathway; T-lymphocyte receptor signalling pathway
Parent terms: is a antigen receptor-mediated signaling pathway
